SIRT2
Homo sapiens, Enrichr library BioPlex 2017

Set type: proteins that physically interact with the named protein or belong to its complex
Resource: http://bioplex.hms.harvard.edu/

Genes (19):
- DEGS1 (delta 4-desaturase, sphingolipid 1)
- DMD (dystrophin)
- FADS1 (fatty acid desaturase 1)
- GPAM (glycerol-3-phosphate acyltransferase, mitochondrial)
- GSTT1 (glutathione S-transferase theta 1)
- GSTT2B (glutathione S-transferase theta 2B)
- KIAA0930 (KIAA0930)
- MANSC1 (MANSC domain containing 1)
- MOAP1 (modulator of apoptosis 1)
- MTDH (metadherin)
- NUDT12 (nudix hydrolase 12)
- ORC2 (origin recognition complex subunit 2)
- RAB3GAP1 (RAB3 GTPase activating protein catalytic subunit 1)
- RAB3GAP2 (RAB3 GTPase activating non-catalytic protein subunit 2)
- SARS1 (seryl-tRNA synthetase 1)
- SCFD2 (sec1 family domain containing 2)
- SLC22A23 (solute carrier family 22 member 23)
- SNAI1 (snail family transcriptional repressor 1)
- VAMP7 (vesicle associated membrane protein 7)
